pleomorphic xanthoastrocytoma
Drosophila melanogaster, Alliance of Genome Resources disease annotations

A low grade glioma that is characterized by pleomorphic and lipidized cells expressing GFAP often surrounded by a reticulin network and eosinophilic granular bodies.

Identifier: DOID:4852
Synonyms: Pleomorphic Xantho-astrocytoma; PXA
Parent terms: is a low grade glioma
Evidence codes: IEA electronic annotation

Associated genes (2):
- PolE1 (DNA polymerase epsilon subunit 1): implicated via orthology, IEA based on POL2 (Sce)
- Raf (Raf oncogene): implicated via orthology, IEA based on BRAF (Hsa)
